Organism: Homo sapiens
Source: Enrichr library Rare Diseases GeneRIF Gene Lists
Set type: genes associated with a disease
Resource: https://www.ncbi.nlm.nih.gov/gene/about-generif

Genes (11):
ABCB7, AFG3L2, ATXN2, GBA2, GOSR2, IFT140, OPA3, PNKP, PNPLA6, RARS2, SIL1

Gene set: Hereditary cerebellar ataxia syndrome of early onset
